Villin headpiece
Homo sapiens, Harmonizome dataset InterPro Predicted Protein Domain Annotations

Link: https://www.ebi.ac.uk/interpro/entry/IPR003128
Set type: protein domain
Association: protein-protein domain associations by sequence similarity to domain signatures
Measurement: association by computational motif search

Genes (8):
ABLIM1, ABLIM2, ABLIM3, AVIL, DMTN, SVIL, VIL1, VILL
